Nevus Sebaceus of Jadassohn
Homo sapiens, DisGeNET, all sources

UMLS: C4552097
Class: Disease or Syndrome

Score 0.3 or more (3):
HRAS, KRAS, NRAS

Score below 0.1, mostly text-mined (9):
BRAF CUX1 FGFR3 GLI1 HMGB1 NPPA TNF TP63 TPSG1
